Organism: Mus musculus
Source: Gene Ontology annotations
Aspect: biological process
Evidence codes: IBA biological aspect of ancestor; IC inferred by curator; IDA direct assay; IEA electronic annotation; IMP mutant phenotype; ISO sequence orthology

Genes annotated directly (10):
- Lrg1 (leucine-rich alpha-2-glycoprotein 1): acts upstream of, ISO
- B4galt1 (UDP-Gal:betaGlcNAc beta 1,4- galactosyltransferase, polypeptide 1): acts upstream of or within, IMP (occurs in skin) PMID:15039218
- Jaml (junction adhesion molecule like): involved in, IDA PMID:20813954
- Cldn1 (claudin 1): involved in, IEA; ISO
- Cxadr (coxsackie virus and adenovirus receptor): involved in, IC PMID:20813954
- Fzd7 (frizzled class receptor 7): involved in, ISO
- Eppk1 (epiplakin 1): involved in, IMP PMID:23599337
- Odam (odontogenic, ameloblast asssociated): involved in, IBA; IEA
- Mmp12 (matrix metallopeptidase 12): involved in, IEA; ISO
- Wnt7a (WNT family member 7A): involved in, IEA; ISO

GO term: positive regulation of epithelial cell proliferation involved in wound healing
Any process that activates or increases the rate or extent of epithelial cell proliferation, contributing to the restoration of integrity to a damaged tissue following an injury.
Identifier: GO:0060054
Parent terms: is a positive regulation of epithelial cell proliferation; part of wound healing
